# positive regulation of calcium:sodium antiporter activity (GO:1903281)

Organism: Homo sapiens
Source: miEAA, GO Annotations indirect mature

microRNAs (32):
- hsa-miR-19b-3p
- hsa-miR-5196-5p
- hsa-miR-7845-5p
- hsa-miR-331-3p
- hsa-miR-122-5p
- hsa-miR-92b-3p
- hsa-miR-3911
- hsa-miR-4533
- hsa-miR-4747-5p
- hsa-miR-16-5p
- hsa-miR-4433b-3p
- hsa-miR-4265
- hsa-miR-4725-3p
- hsa-miR-92a-3p
- hsa-miR-195-5p
- hsa-miR-32-5p
- hsa-miR-15b-5p
- hsa-miR-106b-5p
- hsa-miR-6780b-5p
- hsa-miR-574-5p
- hsa-miR-147a
- hsa-miR-6783-5p
- hsa-miR-19a-3p
- hsa-miR-185-5p
- hsa-miR-192-5p
- hsa-miR-15a-5p
- hsa-miR-4322
- hsa-miR-4296
- hsa-miR-644a
- hsa-miR-4271
- hsa-miR-218-5p
- hsa-miR-6867-5p
